# PMC7398333-12885 2020 7229 MOESM1 ESM.xlsx-Table S4-CDK1 CDK1

Organism: Homo sapiens
Source: Enrichr library Rummagene kinases
Set type: gene sets mined from supplementary tables of open-access papers
Resource: https://rummagene.com/

Genes (251):
AADAT, AASS, ABAT, ACAA2, ACACB, ACADL, ACADS, ACMSD, ACOT12, ACOX2, ACSL1, ACSL4, ACSM3, ACSM5, ADCY5, ADH1A, ADH1B, ADH1C, ADH4, ADH7, ADSS1, AGL, AGXT2, AKR1B10, AKR1B15,
AKR1C1, AKR1C2, AKR1C3, AKR1C4, AKR1D1, ALDH1L1, ALDH2, ALDH6A1, ALDOB, AMDHD1, AOC3, AOX1, ARG1, ASL, ASNS, ASPA, ASPG, ASS1, BBOX1, BDH1, BDH2, BHMT2, CALB2, CAMK2B, CAP2,
CBR4, CBS, CCL20, CCT6B, CDO1, CENPE, CEP131, CHEK2, CHST4, CNTFR, COL15A1, COL28A1, COL6A6, COLEC10, CPD, CPS1, CTH, CXCL12, CYB5A, CYP1A1, CYP1A2, CYP2A13, CYP2A6, CYP2A7, CYP2B6,
CYP2C18, CYP2C19, CYP2C9, CYP2E1, CYP4A11, CYP4A22, CYP4F3, CYP8B1, DAO, DBH, DCN, DCXR, DMGDH, DPYS, ENO3, EPHX2, EPM2A, FABP1, FABP5, FABP5P3, FADS2, FBP1, FBP2, FCN1, FCN2,
FEN1, FMO3, FN1, FTCD, GBA1, GCDH, GCK, GDA, GLDC, GLS2, GLUD1, GLUD2, GNAO1, GNMT, GPC3, GPT, GRHPR, GYS2, H1-5, HAAO, HADH, HAO1, HAO2, HELLS, HKDC1,
HMGA2, HOGA1, HPD, HSD11B1, HSD17B2, HSD17B6, HSD17B8, IDNK, IGF2BP1, IGF2BP3, ITGA9, KIF23, KIF4A, KIF4B, KMO, LAMA4, LAMB1, LDHD, LIFR, LYVE1, MAGED2, MBL2, MCM2, MCM3, MCM4,
MCM5, MCM6, MCM7, MKI67, MSH6, MSI1, MT1X, MT2A, MTHFD1, MTHFD1L, MUC13, NAGS, NAT1, NAT2, NCAM1, NPY, NUSAP1, OGDHL, OTC, P4HA2, PAH, PARP1, PBK, PCK1, PCK2,
PCNA, PGM1, PHKB, PHKG2, PHYKPL, PPBP, PPP1R3B, PRKAR2B, PRKN, PTGIR, PVALB, PYCR1, PYCR2, PYGL, RACGAP1, RBP1, RDH16, RDH5, RFC4, RGN, ROBO1, RRM2, SARDH, SAT2, SCD,
SDC2, SDS, SFN, SHMT1, SLC2A2, SMC2, SMC4, SPARC, SPON1, SPTBN2, SQSTM1, SRD5A1, SRD5A2, SRR, STAB2, STMN1, SULT1A1, SULT1A2, SULT1A3, SULT1A4, SULT1E1, SULT2A1, SUOX, TAT, TDO2,
TFRC, THBS2, TKFC, TNXA, TNXB, TOP2A, TRIP13, UBE2C, UGP2, UGT1A3, UGT1A4, UGT1A5, UGT2B10, UGT2B11, UGT2B15, UGT2B17, UGT2B28, UGT2B4, UGT2B7, UHRF1, UPB1, UROC1, VCAN, VIPR1, XDH,
ZWILCH

Study: PMC7398333
